# phosphatidylinositol phosphate phosphatase activity

Organism: Homo sapiens
Source: Gene Ontology annotations
Aspect: molecular function
Evidence codes: IDA direct assay; IEA electronic annotation; ISS sequence or structural similarity; NAS non-traceable author statement

Catalysis of the reaction: phosphatidylinositol phosphate(n) + H2O = phosphatidylinositol phosphate(n-1) + phosphate. This reaction is the removal of a phosphate group from a phosphatidylinositol phosphate.

Genes annotated directly (5):
- MTMR2 (myotubularin related protein 2): enables, IEA
- MTMR1 (myotubularin related protein 1): enables, IEA
- SYNJ1 (synaptojanin 1): enables, IDA (has input 1-phosphatidyl-1D-myo-inositol 3-phosphate(3-); has input 1-phosphatidyl-1D-myo-inositol 4-phosphate(3-); has input 1-phosphatidyl-1D-myo-inositol 3,5-bisphosphate(5-)) PMID:10224048
- MTMR7 (myotubularin related protein 7): enables, IEA
- PTEN (phosphatase and tensin homolog): enables, IDA PMID:9811831; ISS (part of long-term synaptic depression; occurs in hippocampal neuron; occurs in postsynaptic density, intracellular component)

Complexes and other annotated entities (1):
- Prostatic acid phosphatase complex: enables, NAS PMID:24747769

Further genes annotated to more specific terms (26):
- INPP5K (inositol polyphosphate-5-phosphatase K)
- TPTE2 (transmembrane phosphoinositide 3-phosphatase and tensin homolog 2)
- PTPMT1 (protein tyrosine phosphatase mitochondrial 1)
- FIG4 (FIG4 phosphoinositide 5-phosphatase)
- MTMR6 (myotubularin related protein 6)
- PIKFYVE (phosphoinositide kinase, FYVE-type zinc finger containing)
- INPP4A (inositol polyphosphate-4-phosphatase type I A)
- MTM1 (myotubularin 1)
- TPTE (transmembrane phosphatase with tensin homology)
- MTMR3 (myotubularin related protein 3)
- INPP5J (inositol polyphosphate-5-phosphatase J)
- INPP5D (inositol polyphosphate-5-phosphatase D)
- MTMR4 (myotubularin related protein 4)
- PIP4P1 (phosphatidylinositol-4,5-bisphosphate 4-phosphatase 1)
- PIP4P2 (phosphatidylinositol-4,5-bisphosphate 4-phosphatase 2)
- OCRL (OCRL inositol polyphosphate-5-phosphatase)
- INPP4B (inositol polyphosphate-4-phosphatase type II B)
- INPP5E (inositol polyphosphate-5-phosphatase E)
- MTMR14 (myotubularin related protein 14)
- INPP5B (inositol polyphosphate-5-phosphatase B)
- INPPL1 (inositol polyphosphate phosphatase like 1)
- MTMR8 (myotubularin related protein 8)
- PTPRQ (protein tyrosine phosphatase receptor type Q)
- SACM1L (SAC1 like phosphatidylinositide phosphatase)
- INPP5F (inositol polyphosphate-5-phosphatase F)
- SYNJ2 (synaptojanin 2)

Identifier: GO:0052866
Synonyms: phosphoinositide phosphatase activity
Parent terms: is a phosphatase activity
Child terms with annotated genes: phosphatidylinositol bisphosphate phosphatase activity (26); phosphatidylinositol trisphosphate phosphatase activity (15); phosphatidylinositol phosphate 5-phosphatase activity (14); phosphatidylinositol phosphate 4-phosphatase activity (10); phosphatidylinositol monophosphate phosphatase activity (16)
